GO term: very long-chain fatty acid catabolic process
Species: Drosophila melanogaster
Database: Gene Ontology annotations
Description: The chemical reactions and pathways resulting in the breakdown of a very long-chain fatty acid. A very long-chain fatty acid has an aliphatic tail containing more than 22 carbons.
Identifier: GO:0042760
Synonyms: very-long-chain fatty acid breakdown; very-long-chain fatty acid catabolic process; very-long-chain fatty acid catabolism; very-long-chain fatty acid degradation
Parent terms: is a very long-chain fatty acid metabolic process; is a fatty acid catabolic process
Aspect: biological process
Evidence codes: IBA biological aspect of ancestor; IGI genetic interaction; IMP mutant phenotype; ISS sequence or structural similarity

Genes annotated directly (10):
- Abcd1 (ATP binding cassette subfamily D member 1): involved in, IBA
- Abcd3 (ATP binding cassette subfamily D member 3): involved in, IBA
- ACOX1 (acyl-CoA oxidase 1): involved in, IMP PMID:32169171
- Acox3 (Acyl-CoA oxidase 3): involved in, IGI with CG4586 PMID:28273089
- Acox57D-d (acyl-Coenzyme A oxidase at 57D distal): involved in, ISS
- Acox57D-p (acyl-Coenzyme A oxidase at 57D proximal): involved in, ISS
- CG17544 (uncharacterized protein): involved in, ISS
- CG4586 (uncharacterized protein): involved in, IGI with Acox3 PMID:28273089
- Pex10 (Peroxin 10): involved in, IMP PMID:19933170
- Pex16 (Peroxin 16): involved in, IMP PMID:21826223
